# Chronic Infantile Neurological, Cutaneous, and Articular Syndrome

Organism: Homo sapiens
Source: Enrichr library DisGeNET
Set type: genes associated with a disease
Resource: https://www.disgenet.org

Genes (26):
- MAPK14 (mitogen-activated protein kinase 14)
- NLRP3 (NLR family pyrin domain containing 3)
- CREB1 (cAMP responsive element binding protein 1)
- NLRC4 (NLR family CARD domain containing 4)
- PLCG2 (phospholipase C gamma 2)
- MEFV (MEFV innate immunity regulator, pyrin)
- IL18 (interleukin 18)
- CRK (CRK proto-oncogene, adaptor protein)
- IL1RN (interleukin 1 receptor antagonist)
- CD14 (CD14 molecule)
- POLDIP2 (DNA polymerase delta interacting protein 2)
- CD83 (CD83 molecule)
- RNF19A (ring finger protein 19A, RBR E3 ubiquitin protein ligase)
- IL1A (interleukin 1 alpha)
- IL1B (interleukin 1 beta)
- MAPK1 (mitogen-activated protein kinase 1)
- CASP1 (caspase 1)
- GRAP2 (GRB2 related adaptor protein 2)
- AIMP2 (aminoacyl tRNA synthetase complex interacting multifunctional protein 2)
- MME (membrane metalloendopeptidase)
- STS (steroid sulfatase)
- FCGR3B (Fc gamma receptor IIIb)
- ATN1 (atrophin 1)
- FCGR3A (Fc gamma receptor IIIa)
- AHSA1 (activator of HSP90 ATPase activity 1)
- PYCARD (PYD and CARD domain containing)
